embryonic limb morphogenesis
Gallus gallus, Gene Ontology annotations

The process, occurring in the embryo, by which the anatomical structures of the limb are generated and organized. A limb is an appendage of an animal used for locomotion or grasping.

Identifier: GO:0030326
Parent terms: is a limb morphogenesis; is a embryonic appendage morphogenesis
Child terms with annotated genes: embryonic forelimb morphogenesis (5); embryonic hindlimb morphogenesis (4); embryonic skeletal limb joint morphogenesis (2); embryonic digit morphogenesis (15)
Aspect: biological process
Evidence codes: IDA direct assay; IEA electronic annotation; IMP mutant phenotype; ISS sequence or structural similarity

Genes annotated directly (8):
- TBX5 (T-box 5): involved in, IEA; ISS
- PRICKLE1 (prickle planar cell polarity protein 1): involved in, IEA
- TGFB2 (transforming growth factor beta 2): involved in, IEA
- A0A8V0ZWL3: involved in, IEA
- PITX2 (paired like homeodomain 2): involved in, IDA PMID:19850024
- SHH (sonic hedgehog): involved in, IDA PMID:8269518
- FGF8 (fibroblast growth factor 8): involved in, IMP PMID:8674413
- SP8 (Sp8 transcription factor): involved in, IMP PMID:15358670

Further genes annotated to more specific terms (18):
AFF3 CACNA1C CTNNB1 ECE1 HDAC1 IHH INTU MAP3K20 MSX1 NOG OSR1 SALL1 TBX2 TBX3 TWIST1 WDPCP WNT2B WNT8A
